Leprechaunism
Homo sapiens, Enrichr library Rare Diseases AutoRIF Gene Lists

Set type: genes associated with a disease
Resource: https://amp.pharm.mssm.edu/geneshot/

Genes (58):
- SHC1 (SHC adaptor protein 1)
- KIT (KIT proto-oncogene, receptor tyrosine kinase)
- CYP2E1 (cytochrome P450 family 2 subfamily E member 1)
- PDGFRB (platelet derived growth factor receptor beta)
- EGFR (epidermal growth factor receptor)
- SARS1 (seryl-tRNA synthetase 1)
- TCF7 (transcription factor 7)
- POMC (proopiomelanocortin)
- IGF1R (insulin like growth factor 1 receptor)
- INSR (insulin receptor)
- PMS2 (PMS1 homolog 2, mismatch repair system component)
- APOE (apolipoprotein E)
- MLH1 (mutL homolog 1)
- AGPAT2 (1-acylglycerol-3-phosphate O-acyltransferase 2)
- BID (BH3 interacting domain death agonist)
- DKK1 (dickkopf Wnt signaling pathway inhibitor 1)
- LEP (leptin)
- PYY (peptide YY)
- FEV (FEV transcription factor, ETS family member)
- GIP (gastric inhibitory polypeptide)
- GAA (alpha glucosidase)
- GRB2 (growth factor receptor bound protein 2)
- WNT2 (Wnt family member 2)
- ACE (angiotensin I converting enzyme)
- HLA-A (major histocompatibility complex, class I, A)
- HLA-B (major histocompatibility complex, class I, B)
- NOX4 (NADPH oxidase 4)
- INS (insulin)
- CD24 (CD24 molecule)
- NTM (neurotrimin)
- HBA1 (hemoglobin subunit alpha 1)
- IGFBP3 (insulin like growth factor binding protein 3)
- EGF (epidermal growth factor)
- MKI67 (marker of proliferation Ki-67)
- SLC2A4 (solute carrier family 2 member 4)
- FRY (FRY microtubule binding protein)
- DSCAM (DS cell adhesion molecule)
- IGF1 (insulin like growth factor 1)
- CD33 (CD33 molecule)
- IRS1 (insulin receptor substrate 1)
- TRH (thyrotropin releasing hormone)
- TNF (tumor necrosis factor)
- MYOG (myogenin)
- CD4 (CD4 molecule)
- CKM (creatine kinase, M-type)
- NOS2 (nitric oxide synthase 2)
- MSH6 (mutS homolog 6)
- MSH2 (mutS homolog 2)
- SRC (SRC proto-oncogene, non-receptor tyrosine kinase)
- NFATC2 (nuclear factor of activated T cells 2)
- FGF2 (fibroblast growth factor 2)
- PDGFB (platelet derived growth factor subunit B)
- CD14 (CD14 molecule)
- CD59 (CD59 molecule (CD59 blood group))
- BCR (BCR activator of RhoGEF and GTPase)
- OMG (oligodendrocyte myelin glycoprotein)
- KY (kyphoscoliosis peptidase)
- GPI (glucose-6-phosphate isomerase)
